# MSC (musculin) (part 1 of 2)

Organism: Homo sapiens
Source: GTRD 20.06
Method: at least one ChIP-seq meta-cluster of the factor in the promoter, -1000 to +100 bp from the transcription start site

Bound genes (6435):
AAAS AAK1 AAMDC AAMP AANAT AARS1 AARS2 AATBC AATF ABCA17P ABCA2 ABCA3 ABCB10 ABCB6 ABCB8 ABCC12 ABCC5 ABCD3 ABCF2 ABCG1 ABCG8 ABHD13 ABHD14A ABHD14A-ACY1 ABHD14B
ABHD17B ABHD4 ABHD5 ABI1 ABLIM2 ABLIM3 ABR ABRAXAS1 ABT1 AC002094.2 AC002094.4 AC002456.1 AC002511.2 AC003681.1 AC003688.2 AC003991.1 AC004053.1 AC004069.1 AC004771.3 AC004825.2 AC004895.1 AC005013.1 AC005262.2 AC005304.1 AC005332.4
AC005387.2 AC005523.1 AC005540.1 AC005722.4 AC005753.1 AC005759.1 AC005828.3 AC005828.4 AC005920.2 AC005972.1 AC005972.3 AC006116.6 AC006449.6 AC006538.3 AC006960.3 AC006974.1 AC007342.5 AC007563.1 AC007601.2 AC007637.1 AC007861.2 AC007881.3 AC007922.1 AC008050.1 AC008438.2
AC008569.2 AC008667.3 AC008667.4 AC008734.1 AC008738.1 AC008738.5 AC008764.6 AC008875.1 AC008897.2 AC008914.1 AC009093.2 AC009127.1 AC009133.2 AC009320.1 AC009509.2 AC009686.1 AC009720.1 AC009961.1 AC010271.2 AC010273.3 AC010319.3 AC010319.5 AC010336.1 AC010761.5 AC010761.6
AC010768.2 AC010776.2 AC010894.3 AC010907.1 AC011257.1 AC011374.1 AC011445.2 AC011455.1 AC012073.1 AC012615.1 AC013726.1 AC015802.4 AC015813.1 AC015813.4 AC015849.2 AC015908.2 AC017104.1 AC017104.3 AC018511.1 AC018511.2 AC018693.1 AC018761.2 AC018761.3 AC020551.1 AC020743.2
AC020765.2 AC020913.1 AC020922.4 AC020978.5 AC021534.1 AC022098.2 AC022098.4 AC022182.1 AC022364.1 AC022706.1 AC024337.2 AC024681.2 AC024909.1 AC025165.4 AC025265.3 AC025437.4 AC025627.1 AC026347.1 AC026458.2 AC026461.3 AC026979.3 AC027644.3 AC040914.1 AC048341.2 AC064807.2
AC067930.1 AC068389.2 AC068418.1 AC068473.5 AC073263.2 AC073314.1 AC073389.1 AC073569.3 AC073657.1 AC074032.1 AC074044.1 AC074099.1 AC074286.1 AC078929.1 AC079054.1 AC079305.1 AC079352.1 AC079793.1 AC080013.5 AC082651.4 AC083843.2 AC083906.3 AC084082.1 AC087239.1 AC087284.1
AC090360.1 AC090457.1 AC090519.2 AC090587.2 AC090826.2 AC091053.2 AC091153.4 AC091564.6 AC091932.1 AC091979.1 AC092119.3 AC092138.1 AC092171.4 AC092431.1 AC092746.1 AC093249.2 AC093424.1 AC093503.1 AC093732.2 AC093904.1 AC095032.2 AC096577.1 AC096996.2 AC098479.1 AC099343.2
AC099508.1 AC099524.1 AC100778.1 AC100778.2 AC100778.3 AC100793.2 AC100830.2 AC103724.3 AC103796.1 AC103855.3 AC104123.1 AC104662.2 AC104695.4 AC104836.1 AC105020.6 AC106028.2 AC107398.2 AC108058.1 AC108134.3 AC108868.2 AC109449.1 AC110769.1 AC110769.2 AC112693.1 AC113194.1
AC114730.1 AC114803.1 AC116025.2 AC116036.2 AC118658.1 AC118754.2 AC120498.2 AC121761.2 AC123912.1 AC123912.2 AC123912.4 AC125494.1 AC125613.1 AC129492.2 AC132872.1 AC133919.1 AC135178.4 AC136475.2 AC136475.5 AC137630.3 AC139720.2 AC142472.1 AC145285.3 AC231533.1 AC242426.2
AC242426.3 AC243960.3 AC243965.2 AC243967.3 AC244453.2 AC245052.7 AC245140.2 AC254633.1 ACAA1 ACACB ACAD9 ACADVL ACBD4 ACHE ACOT13 ACOX3 ACP3 ACP6 ACSBG1 ACSF2 ACSS2 ACTA2 ACTB ACTN1 ACTN3
ACTR1A ACTR1B ACTR3 ACTR5 ADAD1 ADAM10 ADAM11 ADAM15 ADAM17 ADAM19 ADAM23 ADAM24P ADAM28 ADAM32 ADAM8 ADAM9 ADAMTS17 ADAMTS3 ADAMTSL5 ADAT3 ADCK5 ADCY4 ADCYAP1 ADD3 ADGRA2
ADGRA3 ADGRD1 ADGRE5 ADGRF3 ADGRG3 ADGRG6 ADGRL1-AS1 ADH5 ADHFE1 ADIPOR2 ADISSP ADK ADM ADNP ADORA2A ADPGK ADPGK-AS1 ADPRHL1 ADPRS ADRM1 ADSL ADSS1 AEN AF067845.1 AF111167.1
AF129075.2 AF233439.2 AFF1 AFF4 AFF4-DT AFG2B AFMID AFTPH AGAP2 AGAP3 AGBL3 AGFG1 AGFG2 AGO1 AGO2 AGPAT1 AGPAT3 AGTPBP1 AGTRAP AHCTF1 AHCY AHCYL1 AHCYL2 AHSA1 AHSA2P
AIFM2 AIG1 AIRIM AJM1 AK6 AKAP1 AKAP13 AKAP8L AKIRIN2 AKR1A1 AKR1D1 AKT1S1 AL008635.1 AL009181.1 AL021393.1 AL021707.1 AL021878.2 AL022313.2 AL023581.1 AL023693.1 AL023881.1 AL031432.3 AL031658.2 AL034548.1 AL049597.2
AL050343.2 AL080276.2 AL109936.2 AL109945.1 AL117378.2 AL118558.3 AL121760.1 AL121906.1 AL121985.1 AL132655.1 AL133396.2 AL136361.1 AL136526.1 AL137060.3 AL138762.1 AL138899.1 AL138963.1 AL139099.4 AL139384.2 AL139412.1 AL139807.1 AL157400.5 AL157688.1 AL160408.2 AL161668.1
AL161937.1 AL162591.2 AL162595.2 AL353152.1 AL353708.3 AL353732.1 AL354813.1 AL354919.2 AL354956.1 AL355001.2 AL355482.1 AL356488.2 AL356859.1 AL359182.1 AL359378.1 AL359502.1 AL359710.1 AL359711.2 AL359878.1 AL360270.3 AL390066.1 AL390961.1 AL391261.2 AL391863.1 AL392046.1
AL392086.1 AL442071.1 AL442128.2 AL445190.1 AL445490.1 AL451085.1 AL513314.1 AL583722.2 AL590408.1 AL591222.1 AL592071.1 AL592295.4 AL596094.1 AL627171.1 AL645939.4 AL662844.4 AL691403.2 AL807740.1 ALAD ALAS1 ALDH1A1 ALDH1A2 ALDOA ALG10 ALG10B
ALG13 ALG1L10P ALG1L9P ALG3 ALG5 ALKBH2 ALOX12B ALOX5AP ALOXE3 ALPL AMD1 AMDHD2 AMHR2 AMN1 AMN1-AS1 AMPD2 AMPD3 AMZ2 AMZ2P1 ANAPC15 ANAPC16 ANAPC2 ANAPC5 ANK3 ANKAR
ANKDD1A ANKHD1 ANKHD1-DT ANKHD1-EIF4EBP3 ANKMY1 ANKRA2 ANKRD10 ANKRD12 ANKRD20A18P ANKRD23 ANKRD27 ANKRD31 ANKRD33B ANKRD34A ANKRD36 ANKRD36B ANKRD39 ANKRD40CL ANKRD42 ANKRD42-DT ANKRD46 ANKRD52 ANKRD53 ANKRD54 ANKRD6
ANKRD63 ANKS1A ANKS6 ANO10 ANP32B ANP32E ANTXR2 ANXA4 ANXA6 AOAH-IT1 AOC2 AP000757.2 AP001062.2 AP001107.3 AP001107.5 AP001160.2 AP001160.3 AP001372.3 AP001412.1 AP001453.2 AP001496.1 AP001972.4 AP002358.1 AP002478.2 AP003031.1
AP003068.1 AP003119.3 AP003419.2 AP003419.3 AP003550.1 AP005329.3 AP005432.1 AP1AR AP1G2 AP2A1 AP2A2 AP2B1 AP2S1 AP3M1 AP3M2 AP4B1 AP4E1 AP4M1 AP4S1 AP5B1 AP5S1 APAF1 APBA3 APBB1 APBB1IP
APBB3 APEH APEX1 APH1A API5 APLF APOBEC3B APOBR APOC1 APOL2 APOO APP APPBP2 APPL2 APTR APTX AQP11 AQP6 AQP9 AQR ARAP1 ARF4 ARFIP1 ARG2 ARHGAP1
ARHGAP15 ARHGAP22 ARHGAP26 ARHGAP30 ARHGAP31 ARHGAP4 ARHGAP40 ARHGAP45 ARHGAP9 ARHGDIA ARHGEF1 ARHGEF10 ARHGEF10L ARHGEF17 ARHGEF2 ARHGEF37 ARID1B ARID2 ARID5A ARIH2 ARK2N ARL15 ARL2 ARL2-SNX15 ARL4A
ARL4C ARL6IP1 ARL8B ARMC12 ARMC2 ARMC5 ARMC6 ARMC7 ARMC8 ARMCX4 ARMH3 ARPC2 ARPC3 ARPC5 ARRB1 ARRB2 ARRDC2 ARRDC3 ARRDC3-AS1 ARSG ARTN ARV1 ASAH1 ASB14 ASB6
ASB8 ASCC1 ASF1B ASGR1 ASH1L ASIC1 ASL ASNSD1 ASTL ATAD2 ATAT1 ATF1 ATF4 ATF7 ATF7-NPFF ATF7IP ATG12 ATG16L1 ATG2A ATG4B ATG5 ATL2 ATM ATMIN ATN1
ATOH8 ATOSB ATP13A3 ATP13A4 ATP1A2 ATP1B1 ATP1B3 ATP23 ATP2B1 ATP2C1 ATP5MC2 ATP5ME ATP5MJ ATP5PBP2 ATP5PF ATP6AP1-DT ATP6AP2 ATP6V0A1 ATP6V0B ATP6V0CP3 ATP6V0D1 ATP6V0D1-DT ATP6V1B1 ATP6V1C1 ATP6V1D
ATP6V1E2 ATP6V1G1 ATP6V1G2 ATP6V1G2-DDX39B ATP7A ATP8B1-AS1 ATP8B2 ATP8B3 ATPAF2 ATRAID ATXN2 ATXN2L ATXN3 ATXN7L2 ATXN7L3 ATXN7L3B ATXN8OS AURKA AUTS2 AVIL AVPI1 AXDND1 AZGP1P1 AZGP1P2 AZIN1
B3GALNT2 B3GAT3 B3GLCT B3GNT2 B4GALNT1 B4GALNT3 B4GALT3 B4GALT4 B4GALT5 B9D1 B9D2 BABAM2 BACC1 BAG1 BAG6 BAIAP2 BAIAP3 BAK1 BANF1 BAP1 BASP1 BASP1-AS1 BATF BATF3 BAZ1A
BAZ2A BAZ2B BBC3 BBLN BBS12 BBX BCAM BCAS4 BCCIP BCKDHA BCKDK BCL11A BCL2A1 BCL2L1 BCL2L12 BCL3 BCL6 BCL6B BCL7C BCL9L BCO2 BCR BCRP2 BDKRB1 BDP1
BECN1 BEND3 BEST1 BHLHE40 BHLHE40-AS1 BHMT BICD2 BICDL2 BICRA BICRAL BID BIK BIN2 BIRC2 BLCAP BLM BLOC1S1 BLOC1S3 BLOC1S6 BMI1 BMP1 BMP3 BNIP1 BOC BORCS5
BPHL BPTF BRCA1 BRD10 BRD2 BRD3 BRI3 BRI3BPP1 BRINP2 BRPF1 BRPF3 BRSK1 BRWD1 BRWD3 BSCL2 BTBD10 BTBD19 BTF3L4 BTG1 BTG2 BTG2-DT BTK BUB1 BUB1B BUD23
BX323046.1 BYSL BZW1 BZW1-AS1 C11orf21 C11orf24 C11orf98 C12orf76 C14orf119 C15orf61 C16orf46 C16orf54 C17orf107 C17orf75 C18orf32 C19orf12 C19orf38 C19orf47 C1orf105 C1orf167 C1orf220 C1orf50 C1orf52 C1orf74 C1QBP
C1QTNF1 C1QTNF5 C1QTNF6 C1QTNF9 C1R C1RL C20orf144 C21orf58 C2CD2L C2CD5 C2orf42 C4orf33 C4orf36 C4orf46 C5AR1 C5orf15 C6orf136 C6orf52 C6orf89 C7 C7orf57 C8G C8orf44 C9 C9orf163
C9orf40 C9orf72 C9orf78 C9orf85 CA11 CA12 CA13 CA2 CA5BP1 CA8 CAB39 CABIN1 CABLES2 CABP1 CABYR CACNA1A CACNA1D CACNA1E CACNA2D4 CACNB3 CACUL1 CACYBP CAD CALCB CALCOCO2
CALD1 CALM1 CALM2 CALM3 CALY CAMK1G CAMK2B CAMK2D CAMK2G CAMKK1 CAMKK2 CAMKMT CAMLG CAMTA2 CAND1 CANX CAP1 CAPN10 CAPN12 CAPN15 CAPN2 CAPN3 CAPN7 CAPNS1 CAPS2
CARD16 CARD19 CARM1 CARMIL2 CARS2 CASC11 CASC18 CASC2 CASC23 CASC3 CASP10 CASP2 CASP3 CASP4 CASP8 CASP8AP2 CASP9 CAST CASTOR1 CASTOR2 CATIP CATIP-AS1 CATSPER1 CATSPERD CATSPERG
CATSPERQ CATSPERZ CBFA2T3 CBL CBLN3 CBR1 CBR3-AS1 CBR4 CBX3 CBX4 CBX5 CBX8 CCAR1 CCDC106 CCDC107 CCDC124 CCDC126 CCDC142 CCDC144CP CCDC146 CCDC149 CCDC157 CCDC159 CCDC163 CCDC175
CCDC191 CCDC194 CCDC30 CCDC42 CCDC47 CCDC57 CCDC59 CCDC61 CCDC77 CCDC83 CCDC85A CCDC85B CCDC86P2 CCDC88B CCDC88C CCDC90B CCDC91 CCDC97 CCDC9B CCKBR CCL1 CCL27 CCL3-AS1 CCNB1 CCND1
CCND2 CCND3 CCNG2 CCNJL CCNK CCNL2 CCNYL1 CCPG1 CCR1 CCR3 CCS CCT3 CCT5 CD164 CD226 CD27-AS1 CD274 CD2BP2 CD300LG CD47 CD55 CD59 CD68 CD72 CD79B
CD81 CD82 CDADC1 CDC23 CDC25B CDC25C CDC37 CDC37L1 CDC37L1-DT CDC42EP4 CDC42SE1 CDC45 CDC50A CDC6 CDC7 CDC73 CDCA3 CDCA5 CDCA8 CDH2 CDH23 CDH24 CDH26 CDH7 CDK11A
CDK11B CDK12 CDK14 CDK18 CDK2 CDK2AP2 CDK3 CDK4 CDK5RAP2 CDK5RAP3 CDK9 CDKAL1 CDKL3 CDKN2D CDKN3 CDNF CDON CDS2 CDV3 CEACAM1 CEACAM21 CEACAM7 CEBPB CEBPB-AS1 CEBPD
CEBPG CELF1 CELSR2 CEMP1 CENATAC CENPA CENPS CENPS-CORT CENPT CENPX CEP120 CEP128 CEP131 CEP135 CEP152 CEP170 CEP19 CEP192 CEP20 CEP250 CEP41 CEP70 CEP85 CEP89 CERCAM
CERK CERS5 CFAP184 CFAP20 CFAP210 CFAP251 CFAP276 CFAP410 CFAP418 CFAP43 CFAP46 CFAP54 CFAP58 CFAP58-DT CFAP65 CFAP68 CFAP69 CFAP96 CFAP97 CFL1 CFLAR-AS1 CGB1 CGB2 CGGBP1 CGN
CGRRF1 CHAC1 CHCHD10 CHCHD2 CHCHD4 CHCT1 CHD1 CHD1L CHD2 CHD4 CHD8 CHD9 CHERP CHFR CHGB CHI3L1 CHIC2 CHIT1 CHKA CHKB CHKB-DT CHMP2A CHMP4A CHMP5 CHMP7
CHP1 CHRAC1 CHRNA4 CHRNE CHST11 CIAO2A CIAO3 CIB2 CIB4 CIC CIDEB CIITA CILK1 CIMAP1B CIMAP3 CIMIP5 CIRBP CIRBP-AS1 CISD1 CISD3 CISTR CIZ1 CKB CKLF CKLF-CMTM1
CKS1B CLASP1 CLASRP CLCF1 CLCN1 CLCN2 CLCN3 CLCN4 CLCN6 CLCN7 CLDN1 CLDN16 CLEC12B CLEC2D CLIC1 CLIP1 CLK3 CLN3 CLN5 CLN8 CLN8-AS1 CLNS1A CLOCK CLP1 CLPB
CLPTM1 CLSTN3 CLTA CLTB CLUH CMC2 CMTM3 CMTM4 CNBD2 CNDP2 CNEP1R1 CNGA1 CNGA4 CNIH1 CNIH2 CNIH3 CNKSR3 CNNM2 CNOT1 CNOT10 CNOT3 CNOT6L CNOT7 CNPPD1 CNPY2
CNTN2 CNTRL COBLL1 COG2 COG6 COG8 COIL COL16A1 COL1A1 COL25A1 COL27A1 COL6A3 COL6A4P1 COL9A2 COL9A3 COLCA1 COLGALT1 COMMD5 COMMD6 COMMD8 COMTD1 COP1 COPE COPG1 COPS4
COPS5 COPS7A COPZ1 COQ10A COQ10B COQ2 COQ6 COQ7 COQ7-DT CORO1A CORO1C CORO6 CORO7 COTL1 COX11 COX14 COX18 COX4I1 COX5B COX6A1 COX6B1 COX7A2L COX7B COX7B2 COX7C
COXFA4L3 CPD CPE CPEB2-DT CPEB4 CPED1 CPLANE2 CPLX2 CPNE1 CPNE3 CPNE8 CPNE9 CPTP CRABP2 CRACR2A CRACR2B CRB1 CRBN CREB1 CREB3L1 CREB3L2 CREB3L4 CREBZF CRELD1 CRELD2
CREM CRHR1 CRIPT CRK CRKL CRTC1 CRTC3-AS1 CRY1 CRYBB2P1 CRYBG1 CRYBG1-AS1 CRYGN CRYGS CRYL1 CRYZL1 CS CSF2RBP1 CSF3R CSGALNACT1 CSGALNACT2P1 CSHL1 CSK CSKMT CSN3 CSNK1A1
CSNK1D CSNK1E CSNK1G1 CSNK1G2 CSNK2B CSPP1 CSTF1 CSTF3 CSTF3-DT CT70 CTBP1 CTBP1-DT CTCF CTDP1 CTDP1-DT CTDSP2 CTDSPL CTDSPL2 CTNNBIP1-AS1 CTNND1 CTNND2 CTR9 CTSA CUEDC1 CUEDC2
CUL2 CUL4A CUL4B CUL5 CUTA CUX1 CWC25 CWC27 CXCL1 CXCL16 CXCL2 CXCL8 CXCR2 CXCR4 CXorf58 CXXC1 CXXC5 CYB561D1 CYB5A CYBC1 CYC1 CYCS CYP1B1-AS1 CYP27B1 CYP2T3P
CYP51A1-AS1 CYREN CYRIB CYS1 CYSTM1 CYTH1 CYTH2 CYTIP CZIB DAB1 DAGLA DALRD3 DAND5 DAP-DT DAPK1 DAPK2 DARS1 DARS1-AS1 DAXX DAZAP1 DBIL5P DBN1 DBNL DBP DCAF12
DCAF13 DCAF4 DCAF7 DCAF8 DCAKD DCLK3 DCLRE1B DCPS DCTN1 DCTN2 DCTN4 DCTPP1 DCUN1D2 DCXR DCXR-DT DDAH1 DDAH2 DDIAS DDIT3 DDIT4 DDN DDX11L10 DDX11L17 DDX11L5 DDX17
DDX18 DDX19A DDX19A-DT DDX21 DDX23 DDX39B DDX39B-AS1 DDX3X DDX3Y DDX41 DDX42 DDX46 DDX47 DDX49 DDX51 DDX55 DDX56 DDX59 DDX6 DDX60L DECR1 DECR2 DEDD2 DEF6 DEK
DELE1 DENND1A DENND1B DENND1C DENND2B DENND3 DENND4B DENR DENRP4 DEPDC4 DERL1 DERL2 DESI1 DESI2 DET1 DGAT1 DGCR8 DGKA DGKD DGKI DGKZ DGLUCY DHDH DHPS DHRS1
DHRS11 DHRS13 DHRS4 DHRS4-AS1 DHTKD1 DHX16 DHX30 DHX34 DHX38 DHX40 DHX58 DHX8 DIAPH1 DIAPH1-AS1 DIAPH3 DIDO1 DIP2B DIPK2A DIPK2B DIS3L DIS3L-AS1 DIS3L2 DIXDC1 DKC1 DLAT
DLG1 DLG4 DMAC2 DMAC2L DMAP1 DMKN DMRT1 DMRTC2 DMTN DMWD DNAAF1 DNAAF19 DNAAF9 DNAH7 DNAI4 DNAJB1 DNAJB11 DNAJB12 DNAJB13 DNAJB4 DNAJB5 DNAJB6 DNAJB9 DNAJC11 DNAJC14
DNAJC19P2 DNAJC25 DNAJC25-GNG10 DNAJC27-AS1 DNAJC7 DNAJC8 DNHD1 DNLZ DNM1 DNM2 DNMBP DNMT3A DNPEP DNPEP-AS1 DNPH1 DNTTIP1 DOC2A DOCK2 DOCK5 DOCK8 DOCK9 DOK1 DOK4 DOLK DOP1A
DOP1B DOT1L DOT1L-AS1 DPAGT1 DPCD DPH7 DPP3 DPP9 DPYD-AS1 DPYSL4 DRC10 DRC12 DRC3 DRC7 DROSHA DSCAML1 DSE DSN1 DTD1 DTL DTWD1 DTWD2 DTX4 DTYMK DUS2
DUSP1 DUSP11 DUSP13B DUSP16 DUSP2 DUSP23 DUSP5 DUX4L45 DVL1 DVL2 DXO DYM DYNC1LI2 DYNLL1 DYNLT4 DYRK1B DYRK4 DYSF E2F1 E2F3 E4F1 EARS2 EBP ECE1 ECHDC2
ECI1 ECSIT ECT2 EDC4 EDN1 EDRF1 EDRF1-DT EEF1A1P23 EEF1AKMT2 EEF1B2 EEF1D EEF1G EEF2KMT EEIG2 EFCAB3 EFCAB7 EFEMP2 EFHB EFHC1 EFHD1 EFNA5 EFNB1 EFTUD2 EGLN2 EGOT
EGR2 EGR3 EHBP1 EHD1 EHD4 EID2 EID2B EIF1 EIF1AD EIF1B EIF2B2 EIF2B4 EIF2B5 EIF2D EIF2S1 EIF2S2 EIF2S3 EIF2S3P1 EIF3D EIF3EP2 EIF3F EIF3G EIF3H EIF3J-DT EIF4EBP3
EIF5 ELAC2 ELAPOR1 ELAVL1 ELF1 ELF2 ELF3 ELK1 ELK4 ELL ELL3 ELMO1 ELMO2 ELMOD2 ELMOD3 ELOA-AS1 ELOC ELOVL1 ELP1 EMC1 EMC10 EMC2 EMC3 EMC6 EMC7
EMC8 EME2 EMG1 EMG1-1 EML2 EML3 EML4 EMP3 EMX1 ENC1 ENDOG ENGASE ENO1 ENPP3 ENPP7 ENSA ENSG00000108516 ENSG00000111671 ENSG00000111780 ENSG00000111850 ENSG00000116957 ENSG00000120709 ENSG00000124593 ENSG00000133808 ENSG00000133961
ENSG00000139323 ENSG00000141858 ENSG00000142539 ENSG00000144785 ENSG00000154874 ENSG00000156273 ENSG00000158169 ENSG00000159216 ENSG00000159247 ENSG00000163156 ENSG00000166272 ENSG00000167774 ENSG00000167807 ENSG00000169093 ENSG00000170919 ENSG00000171570 ENSG00000172971 ENSG00000173366 ENSG00000177337 ENSG00000177418 ENSG00000177738 ENSG00000178734 ENSG00000179082 ENSG00000180385 ENSG00000181222
ENSG00000182621 ENSG00000184220 ENSG00000186047 ENSG00000186854 ENSG00000188223 ENSG00000196295 ENSG00000196605 ENSG00000196826 ENSG00000196951 ENSG00000197536 ENSG00000197912 ENSG00000197943 ENSG00000199880 ENSG00000199883 ENSG00000202360 ENSG00000203321 ENSG00000203709 ENSG00000203804 ENSG00000205622 ENSG00000212789 ENSG00000213160 ENSG00000213174 ENSG00000213344 ENSG00000213368 ENSG00000213707
ENSG00000213735 ENSG00000213888 ENSG00000213904 ENSG00000214106 ENSG00000214110 ENSG00000214189 ENSG00000214889 ENSG00000215156 ENSG00000215158 ENSG00000215210 ENSG00000215483 ENSG00000215878 ENSG00000215881 ENSG00000216621 ENSG00000217372 ENSG00000219986 ENSG00000220347 ENSG00000220370 ENSG00000220412 ENSG00000221514 ENSG00000222438 ENSG00000223398 ENSG00000223478 ENSG00000223503 ENSG00000223635
ENSG00000223724 ENSG00000223734 ENSG00000223768 ENSG00000223951 ENSG00000224032 ENSG00000224086 ENSG00000224307 ENSG00000224321 ENSG00000224366 ENSG00000224467 ENSG00000224505 ENSG00000224614 ENSG00000224786 ENSG00000224885 ENSG00000224988 ENSG00000225173 ENSG00000225369 ENSG00000225511 ENSG00000225730 ENSG00000225850 ENSG00000225864 ENSG00000225969 ENSG00000225981 ENSG00000226025 ENSG00000226048
ENSG00000226148 ENSG00000226196 ENSG00000226239 ENSG00000226242 ENSG00000226659 ENSG00000226693 ENSG00000226756 ENSG00000226840 ENSG00000226912 ENSG00000226933 ENSG00000226938 ENSG00000226976 ENSG00000227028 ENSG00000227183 ENSG00000227671 ENSG00000227737 ENSG00000227738 ENSG00000227775 ENSG00000227803 ENSG00000227836 ENSG00000227857 ENSG00000228043 ENSG00000228111 ENSG00000228144 ENSG00000228261
ENSG00000228262 ENSG00000228265 ENSG00000228274 ENSG00000228323 ENSG00000228340 ENSG00000228348 ENSG00000228393 ENSG00000228432 ENSG00000228438 ENSG00000228506 ENSG00000228512 ENSG00000228590 ENSG00000228616 ENSG00000228624 ENSG00000228703 ENSG00000228737 ENSG00000228757 ENSG00000228791 ENSG00000228829 ENSG00000228953 ENSG00000229046 ENSG00000229167 ENSG00000229291 ENSG00000229357 ENSG00000229473
ENSG00000229664 ENSG00000229766 ENSG00000229922 ENSG00000230091 ENSG00000230157 ENSG00000230310 ENSG00000230485 ENSG00000230515 ENSG00000230813 ENSG00000230866 ENSG00000231154 ENSG00000231188 ENSG00000231207 ENSG00000231304 ENSG00000231510 ENSG00000231547 ENSG00000231584 ENSG00000231703 ENSG00000231991 ENSG00000232022 ENSG00000232096 ENSG00000232202 ENSG00000232412 ENSG00000232455 ENSG00000232504
ENSG00000232594 ENSG00000232610 ENSG00000232788 ENSG00000232894 ENSG00000232912 ENSG00000233081 ENSG00000233143 ENSG00000233328 ENSG00000233352 ENSG00000233565 ENSG00000233609 ENSG00000233656 ENSG00000233825 ENSG00000233975 ENSG00000234350 ENSG00000234571 ENSG00000234592 ENSG00000234604 ENSG00000234964 ENSG00000235021 ENSG00000235050 ENSG00000235052 ENSG00000235084 ENSG00000235237 ENSG00000235238
ENSG00000235371 ENSG00000236008 ENSG00000236021 ENSG00000236153 ENSG00000236257 ENSG00000236352 ENSG00000236604 ENSG00000236617 ENSG00000236911 ENSG00000236939 ENSG00000237092 ENSG00000237126 ENSG00000237166 ENSG00000237273 ENSG00000237298 ENSG00000237301 ENSG00000237439 ENSG00000237499 ENSG00000237663 ENSG00000237691 ENSG00000237879 ENSG00000237897 ENSG00000237945 ENSG00000237980 ENSG00000238123
ENSG00000238151 ENSG00000238166 ENSG00000238188 ENSG00000238221 ENSG00000238279 ENSG00000238344 ENSG00000239281 ENSG00000239503 ENSG00000239944 ENSG00000240033 ENSG00000240050 ENSG00000240298 ENSG00000241146 ENSG00000241721 ENSG00000241859 ENSG00000242925 ENSG00000243501 ENSG00000244036 ENSG00000244199 ENSG00000244265 ENSG00000244560 ENSG00000244573 ENSG00000244668 ENSG00000245281 ENSG00000245322
ENSG00000245526 ENSG00000245552 ENSG00000245750 ENSG00000245904 ENSG00000245958 ENSG00000246100 ENSG00000246323 ENSG00000246898 ENSG00000246982 ENSG00000247134 ENSG00000247199 ENSG00000247570 ENSG00000247699 ENSG00000248161 ENSG00000248222 ENSG00000248374 ENSG00000248475 ENSG00000248503 ENSG00000248884 ENSG00000248993 ENSG00000248996 ENSG00000249738 ENSG00000249776 ENSG00000249798 ENSG00000250106
ENSG00000250195 ENSG00000250222 ENSG00000250238 ENSG00000250250 ENSG00000250264 ENSG00000250325 ENSG00000250339 ENSG00000250576 ENSG00000250634 ENSG00000250644 ENSG00000250651 ENSG00000250770 ENSG00000250906 ENSG00000250938 ENSG00000250986 ENSG00000251131 ENSG00000251174 ENSG00000251298 ENSG00000251482 ENSG00000251604 ENSG00000251661 ENSG00000252230 ENSG00000253041 ENSG00000253125 ENSG00000253172
ENSG00000253198 ENSG00000253320 ENSG00000253445 ENSG00000253549 ENSG00000253569 ENSG00000253570 ENSG00000253603 ENSG00000253666 ENSG00000253823 ENSG00000253865 ENSG00000253882 ENSG00000253887 ENSG00000253991 ENSG00000254002 ENSG00000254275 ENSG00000254333 ENSG00000254363 ENSG00000254502 ENSG00000254512 ENSG00000254554 ENSG00000254610 ENSG00000254699 ENSG00000254762 ENSG00000254791 ENSG00000254799
ENSG00000254854 ENSG00000254893 ENSG00000254973 ENSG00000254992 ENSG00000255054 ENSG00000255063 ENSG00000255073 ENSG00000255121 ENSG00000255139 ENSG00000255198 ENSG00000255234 ENSG00000255236 ENSG00000255254 ENSG00000255397 ENSG00000255432 ENSG00000255439 ENSG00000255443 ENSG00000255497 ENSG00000255507 ENSG00000255513 ENSG00000255568 ENSG00000255790 ENSG00000255835 ENSG00000255958 ENSG00000255965
ENSG00000255992 ENSG00000256164 ENSG00000256206 ENSG00000256377 ENSG00000256514 ENSG00000256594 ENSG00000256632 ENSG00000256826 ENSG00000256843 ENSG00000256943 ENSG00000256950 ENSG00000257303 ENSG00000257402 ENSG00000257433 ENSG00000257767 ENSG00000257808 ENSG00000257830 ENSG00000258017 ENSG00000258101 ENSG00000258230 ENSG00000258251 ENSG00000258311 ENSG00000258384 ENSG00000258404 ENSG00000258446
ENSG00000258469 ENSG00000258539 ENSG00000258570 ENSG00000258665 ENSG00000258692 ENSG00000258728 ENSG00000258777 ENSG00000258881 ENSG00000258893 ENSG00000258999 ENSG00000259059 ENSG00000259066 ENSG00000259080 ENSG00000259099 ENSG00000259130 ENSG00000259192 ENSG00000259215 ENSG00000259288 ENSG00000259339 ENSG00000259349 ENSG00000259354 ENSG00000259416 ENSG00000259496 ENSG00000259512 ENSG00000259564
ENSG00000259591 ENSG00000259595 ENSG00000259717 ENSG00000259788 ENSG00000259869 ENSG00000259924 ENSG00000260101 ENSG00000260152 ENSG00000260165 ENSG00000260173 ENSG00000260213 ENSG00000260219 ENSG00000260249 ENSG00000260274 ENSG00000260342 ENSG00000260404 ENSG00000260430 ENSG00000260475 ENSG00000260498 ENSG00000260526 ENSG00000260624 ENSG00000260657 ENSG00000260669 ENSG00000260778 ENSG00000260882
ENSG00000260892 ENSG00000260927 ENSG00000260992 ENSG00000261067 ENSG00000261071 ENSG00000261202 ENSG00000261226 ENSG00000261459 ENSG00000261553 ENSG00000261717 ENSG00000261804 ENSG00000262001 ENSG00000262445 ENSG00000262950 ENSG00000263020 ENSG00000263063 ENSG00000263212 ENSG00000263237 ENSG00000263370 ENSG00000263453 ENSG00000263482 ENSG00000263748 ENSG00000263809 ENSG00000264057 ENSG00000264070
ENSG00000264138 ENSG00000264300 ENSG00000264488 ENSG00000264538 ENSG00000264920 ENSG00000265179 ENSG00000265342 ENSG00000265982 ENSG00000266009 ENSG00000266202 ENSG00000266718 ENSG00000266891 ENSG00000266955 ENSG00000266969 ENSG00000267120 ENSG00000267121 ENSG00000267140 ENSG00000267174 ENSG00000267179 ENSG00000267280 ENSG00000267314 ENSG00000267321 ENSG00000267334 ENSG00000267335 ENSG00000267385
ENSG00000267417 ENSG00000267472 ENSG00000267557 ENSG00000267598 ENSG00000267618 ENSG00000267629 ENSG00000267706 ENSG00000267740 ENSG00000267986 ENSG00000268061 ENSG00000268173 ENSG00000268400 ENSG00000268412 ENSG00000268750 ENSG00000268858 ENSG00000269038 ENSG00000269139 ENSG00000269145 ENSG00000269181 ENSG00000269354 ENSG00000269711 ENSG00000269749 ENSG00000270024 ENSG00000270344 ENSG00000270378
ENSG00000270506 ENSG00000270552 ENSG00000270604 ENSG00000270846 ENSG00000270982 ENSG00000271105 ENSG00000271253 ENSG00000271380 ENSG00000271443 ENSG00000271538 ENSG00000271600 ENSG00000271657 ENSG00000271849 ENSG00000271855 ENSG00000272081 ENSG00000272146 ENSG00000272162 ENSG00000272205 ENSG00000272259 ENSG00000272387 ENSG00000272438 ENSG00000272523 ENSG00000272524 ENSG00000272525 ENSG00000272562
ENSG00000272617 ENSG00000272645 ENSG00000272663 ENSG00000272677 ENSG00000272693 ENSG00000272721 ENSG00000272752 ENSG00000272762 ENSG00000272911 ENSG00000272921 ENSG00000272933 ENSG00000272969 ENSG00000273129 ENSG00000273137 ENSG00000273179 ENSG00000273189 ENSG00000273217 ENSG00000273269 ENSG00000273272 ENSG00000273297 ENSG00000273345 ENSG00000273432 ENSG00000273637 ENSG00000273674 ENSG00000273782
ENSG00000274197 ENSG00000274322 ENSG00000274420 ENSG00000275939 ENSG00000276718 ENSG00000276991 ENSG00000277142 ENSG00000277444 ENSG00000277502 ENSG00000277553 ENSG00000277602 ENSG00000277986 ENSG00000278077 ENSG00000278404 ENSG00000278952 ENSG00000278966 ENSG00000279063 ENSG00000279066 ENSG00000279082 ENSG00000279083 ENSG00000279091 ENSG00000279122 ENSG00000279174 ENSG00000279198 ENSG00000279320
ENSG00000279410 ENSG00000279420 ENSG00000279422 ENSG00000279430 ENSG00000279491 ENSG00000279584 ENSG00000279656 ENSG00000279670 ENSG00000279708 ENSG00000279711 ENSG00000279742 ENSG00000279747 ENSG00000279799 ENSG00000279840 ENSG00000279865 ENSG00000279884 ENSG00000279886 ENSG00000279992 ENSG00000280022 ENSG00000280035 ENSG00000280136 ENSG00000280194 ENSG00000280260 ENSG00000280277 ENSG00000280303
ENSG00000280331 ENSG00000280389 ENSG00000280401 ENSG00000280449 ENSG00000280537 ENSG00000280544 ENSG00000280571 ENSG00000280607 ENSG00000280671 ENSG00000280778 ENSG00000280893 ENSG00000280916 ENSG00000280987 ENSG00000281126 ENSG00000281162 ENSG00000281348 ENSG00000281446 ENSG00000281501 ENSG00000282840 ENSG00000282912 ENSG00000283142 ENSG00000283208 ENSG00000283263 ENSG00000283299 ENSG00000283352
ENSG00000283483 ENSG00000283528 ENSG00000283580 ENTPD1 ENTPD1-AS1 ENTPD2 ENTPD3-AS1 EOLA2 EOLA2-DT EP300 EPB41L2 EPB41L4A-AS3 EPC1-AS1 EPC2 EPCIP-AS1 EPGN EPHA7 EPHB3 EPHB4 EPHB6 EPHX1 EPOR EPS8L1 ERBB3 ERCC1
ERCC4 ERICH6-AS1 ERLEC1 ERLIN2 ERLN ERMN ERMP1 ERN1 ESAM ESAM-AS1 ESPL1 ESRRA ESS2 ESYT1 ESYT2 ETF1 ETFBKMT ETFDH ETHE1 ETS2 ETV1 EVL EVPL EXD1 EXOC3L1
EXOC4 EXOC7 EXOC8 EXOG EXOSC3 EXOSC4 EXOSC5 EXOSC6 EXOSC7 EXOSC8 EXOSC9 EXT2 EXTL3 EYA3 EZH1 EZR-AS1 F12 F13A1 F5 FA2H FAAP100 FAAP20 FAAP24 FABP4 FABP5
FADS2 FAF2 FAHD1 FAIM2 FAM107B FAM111A FAM111A-DT FAM114A2 FAM117A FAM133B FAM135A FAM13C FAM157A FAM157D FAM161B FAM162A FAM168B FAM169A FAM169BP FAM171A2 FAM174B FAM174C FAM187A FAM199X FAM219B
FAM220A FAM225A FAM225B FAM227B FAM228B FAM229B FAM234A FAM234B FAM241B FAM32A FAM50B FAM53A FAM66B FAM66C FAM76A FAM89B FAM8A1 FAM90A1 FANCA FANCI FAP FAR1 FAR2-AS1 FARP2 FARSA
FASTKD1 FAU FAUP4 FBLN1 FBN2 FBRS FBXL12 FBXL19 FBXL2 FBXL5 FBXL8 FBXL9P FBXO15 FBXO24 FBXO28 FBXO3 FBXO31 FBXO34 FBXO34-AS1 FBXO36 FBXO38 FBXO42 FBXO48 FBXO5 FBXO6
FBXO9 FBXW5 FBXW7 FCAR FCGRT FCHO1 FCHO2 FCHSD2 FCRL4 FDX2 FDXACB1 FEM1A FEM1B FEN1 FER1L4 FERMT1 FES FFAR2 FGD6 FGF7 FGF8 FGGY FHAD1 FHIP1B FHIP2A
FHL1P1 FHL2 FHL3 FIBIN FIBP FILIP1 FIS1 FITM2 FIZ1 FKBP1A FKBP2 FKBP3 FKBP4 FKBP5 FKBP6 FKBP7 FLACC1 FLAD1 FLG-AS1 FLI1 FLII FLJ33534 FLNB FLNC FLOT1
FLT3LG FLVCR2 FLYWCH1 FMC1 FMC1-LUC7L2 FMNL1 FMNL3 FMO4 FMO5 FMO8P FN1 FN3KRP FNDC3B FNDC5 FNDC8 FNIP1 FNIP2 FNTB FO704657.1 FOLR3 FOS FOSB FOSL1 FOXD3-AS1 FOXM1
FOXN2 FOXN3-AS1 FOXO4 FOXP1 FPGS FPR1 FRAT2 FRG1 FRG1-DT FRG1HP FRMD3 FRMD4A FRS3 FSCN1 FSIP1 FSIP2 FSTL3 FTH1 FTSJ3 FUBP1 FUCA1 FUNDC2 FUS FUT3 FUZ
FXN FXR1 FXR2 FXYD2 FXYD3 FXYD6 FYB1 FYN G0S2 G2E3 G3BP1 G3BP2 G6PD GAA GABARAP GABARAPL1 GABBR1 GABPA GABRB3 GAD1 GALC GALK1 GALNS GALNT12 GALNT15
GALNT4 GALP GALT GAPDHP16 GARIN5A GARS1 GAS5 GAS7 GASK1B GASK1B-AS1 GATAD1 GATAD2B GBA1 GBA1LP GBA2 GBA3 GBF1 GCC2 GCHFR GCLC GCLM GCNT7 GDF5 GDF9 GDI2
GDPD1 GDPD5 GDPGP1 GEMIN4 GEMIN5 GEN1 GET1 GET4 GFM1 GFOD2 GFUS GFY GGA1 GGA2 GGACT GGCT GGNBP2 GGT7 GH1 GHITM GHRHR GID4 GIGYF1 GINS4 GIPC1
GIPC2 GK GLA GLB1 GLB1L GLG1 GLI1 GLIPR1L1 GLIPR1L2 GLIS2 GLIS3 GLRB GLRX GLRX2 GLYATL1-AS1 GLYCTK GLYR1 GM2A GMCL1 GMDS GMIP GMNC GMPR GMPR2 GMPS
GNA13 GNA15-DT GNAI2 GNAS GNAT1 GNB5 GNG2 GNGT2 GNL1 GNPDA1 GNPTAB GOLGA3 GOLGA4 GOLGA7 GOLM2 GOLPH3L GON7 GORASP1 GORASP2 GOSR1 GPAA1 GPANK1 GPAT4 GPATCH11 GPD2
GPIHBP1 GPKOW GPN3 GPNMB GPR107 GPR108 GPR137 GPR137C GPR160 GPR162 GPR19 GPRC5C GPS2 GPSM3 GPX3 GPX4 GRAMD1A GRAMD1B GRAMD1C GRAMD2A GRAMD4 GRB10 GRB2 GRB7 GRIK5
GRIN2A GRIN2B GRIN2C GRIN3B GRK2 GRK4 GRK5 GRK6 GRM1 GRM7 GRN GRP GRPEL1 GRPR GRWD1 GSAP GSDMA GSE1 GSK3B GSK3B-DT GSPT1 GSR GSS GSTA4 GSTA5
GSTM3 GSTO2 GSTZ1 GTF2A1 GTF2F1 GTF2H5 GTF2I GTF2IP12 GTF2IRD2B GTF3A GTF3C5 GTPBP1 GTPBP2 GTPBP4 GTPBP6 GTPBP8 GTSE1 GTSE1-DT GUK1 GUSB GUSBP11 GYS1 GZF1 H1-9P H2AC21
H2AC6 H2AZ2 H2AZ2-DT H2BC15 H2BC4 H2BC8 H3-3A H3-3B H3C6 H3P1 H3P13 H3P25 H4C16 H4C5 H6PD HAGH HAUS3 HAUS7 HAX1 HBEGF HBP1 HBS1L HCAR1 HCG18 HCG25
